Organism: Caenorhabditis elegans
Source: WormEnrichr library GO Biological Process AutoRIF Predicted zscore
Set type: genes predicted for the term from their co-expression with genes already linked to it

Genes (200):
abl-1, adr-1, afd-1, ain-2, alg-2, arrd-4, asd-1, atf-6, atg-2, attf-2, bath-9, baz-2, bet-1, bet-2, C01G6.3, C05D9.7, C06B8.7, C07D10.5, C17E4.20, C35E7.5, C39B5.2, C52B9.8, cam-1, capg-1, cbp-1,
cdc-14, cdc-25.2, cdh-4, cdl-1, cdt-1, cec-5, cec-8, ced-11, ceh-20, ceh-86, cfz-2, chd-3, chd-7, chdp-1, cht-1, citk-1, cls-3, cnt-2, coh-1, crb-1, cyd-1, daf-1, ddr-2, die-1, din-1,
dip-2, dpy-21, dpy-22, dpy-27, dpy-28, ebax-1, edc-4, EEED8.15, efn-4, egl-27, elks-1, elt-1, emb-5, epc-1, epg-2, epg-7, eya-1, F09C8.2, F12F6.1, F13C5.2, F16B12.6, F28H6.4, F31A3.5, F33E2.5, F33H2.3,
F39C12.1, F44F1.6, F46H5.4, F48F7.6, F52G3.1, F53B3.5, F53H1.4, F54D5.5, F59C12.3, fbxc-40, fbxc-51, fox-1, gei-4, gei-8, git-1, grdn-1, H28G03.2, hcp-6, hel-1, hil-3, his-24, his-72, hlh-2, hmg-1.2, hmg-11,
hmp-1, hmr-1, hpk-1, hrpa-1, hrpr-1, htz-1, igcm-3, inx-2, inx-3, jmjd-2, ldb-1, let-19, let-418, let-526, lgl-1, lin-12, lin-15B, lin-66, lron-11, lsy-12, lsy-2, mab-20, magi-1, mbk-1, mcm-7,
mec-8, mig-38, myrf-2, nono-1, nrd-1, nrde-3, nsy-1, pbrm-1, pha-4, phf-10, pix-1, pkn-1, pola-1, pop-1, pqe-1, pqn-15, pqn-39, pqn-41, pqn-65, pqn-80, prp-8, ptp-3, pxd-1, rbr-2, sam-10,
sax-3, sdc-1, sdc-3, sdn-1, set-16, sex-1, skr-21, sli-1, smk-1, sop-2, sor-1, spat-3, spc-1, spr-3, spr-4, src-1, sup-26, sur-2, swan-1, swsn-1, swsn-4, swsn-7, syd-2, sys-1, T05H10.4,
T09B4.5, T23C6.4, T24B8.3, T26C12.3, taf-3, tam-1, ten-1, top-1, top-2, tres-1, ubc-3, unc-37, unc-40, unc-84, utx-1, wnk-1, xnp-1, xpo-1, Y49A10A.2, Y82E9BR.1, Y82E9BR.17, zen-4, ZK1053.4, ZK154.5, ztf-11

Gene list: dosage compensation (GO:0007549)
